regulation of antigen processing and presentation
Macaca mulatta, Gene Ontology annotations

Any process that modulates the frequency, rate, or extent of antigen processing and presentation.

Identifier: GO:0002577
Parent terms: is a regulation of immune system process
Regulates: regulates antigen processing and presentation
Child terms with annotated genes: negative regulation of antigen processing and presentation (4); positive regulation of antigen processing and presentation (5); regulation of antigen processing and presentation of peptide or polysaccharide antigen via MHC class II (4); regulation of antigen processing and presentation of peptide antigen (5); regulation of dendritic cell antigen processing and presentation (4); regulation of T cell antigen processing and presentation (1)
Aspect: biological process
Evidence codes: IEA electronic annotation

Genes annotated directly (2):
- CTSS (cathepsin S): involved in, IEA
- YTHDF1 (YTH N6-methyladenosine RNA binding protein F1): involved in, IEA

Further genes annotated to more specific terms (10):
- TAPBPL (TAP binding protein like)
- THBS1 (thrombospondin 1)
- CD74 (CD74 molecule)
- PYCARD (PYD and CARD domain containing)
- CCR7 (C-C motif chemokine receptor 7)
- WAS (WASP actin nucleation promoting factor)
- HFE (homeostatic iron regulator)
- NOD1 (nucleotide binding oligomerization domain containing 1)
- MAMU-DOA (major histocompatibility complex, class II, DO alpha)
- TREM2 (triggering receptor expressed on myeloid cells 2)
